Urethral Obstruction
Homo sapiens, DisGeNET, all sources

UMLS: C0041972
Class: Disease or Syndrome

Score 0.1 to 0.3 (7):
GJA1 GJB2 NOS1 MAPK1 TGFB1 LRIG2 HPSE2

Score below 0.1, mostly text-mined (9):
- CCN2 (cellular communication network factor 2)
- FN1 (fibronectin 1)
- IL1B (interleukin 1 beta)
- MDM2 (MDM2 proto-oncogene)
- TNF (tumor necrosis factor)
- TP53 (tumor protein p53)
- TRPM2 (transient receptor potential cation channel subfamily M member 2)
- SIRT2 (sirtuin 2)
- HAVCR1 (hepatitis A virus cellular receptor 1)
